# TP63 (tumor protein p63)

Organism: Homo sapiens
Source: ChEA3 tissue library, adipose
Content: genes co-expressed with the factor in samples of this tissue

Co-expressed genes (300):
BPIFC DSC1 SERPINB11 ABCA12 DSG1 KRT15 SERPINB5 KRT75 EFL1P1 KRT6B KLK13 LMOD2 KRT74 KRT17P2 LCE1B LCE1E KRT32 KRT76 ALOXE3 CYP2A7 KRT17P1 MYH8 LCE4A LCE1C PPP1R3A
CTD-2643K12.1 HNRNPA1P51 LCE2B LCE5A LORICRIN KRT8P11 LCE2D ACTG1P12 LCE1A RP1-43O17.1 LCE1D MYH4 KRT13 LIPK RP1-52J10.9 HSPD1P5 SERPINB12 LCE1F KRT4 BARX2 RP11-342M1.6 CNFN MYH13 KRT73 KRT8P40
SFN CSRP3 RP11-120B7.1 RP11-12M9.3 KRT8P13 TNNC2 MYL3 XKRX MYH1 APOBEC2 AC006026.9 KRT27 SULT1D1P MYH6 RP11-397E7.2 GRHL3 GJA6P KRT17P3 ITGB1BP2 PPIAP31 RP11-697E2.7 AC087499.5 NPM1P50 SOX1 KRT2
DHRS7C AC010894.4 RP11-142L4.2 CERS3 RP11-220H4.6 PAX9 CAPNS2 GSTA5 ALOX12B RP11-96J19.1 PSAT1P2 KRT78 CRYBG2 ATP8B5P RP11-959F10.5 ATP2A1 ACTA1 DGKB AC005077.7 RP11-37J13.1 CKAP2P1 SOX21 KRT19 IMPDH1P4 ELF5
RP11-555H23.1 VSIG8 RP11-744H18.1 RP11-352B15.5 RP11-747H12.4 PTCHD1 HMGB3P27 DNAJC8P1 MYH7 RP11-716A19.3 DMRTC2 TNNI2 DNAH3 CASQ1 CHCHD3P3 RP11-190A12.7 TNNI3 FOXN3P1 MYL7 CYLC2 HMGB3P13 FARSBP1 GALNTL6 DPP3P1 NR2E1
POLD2P1 CACYBPP2 NECTIN4 MTND5P23 MC2R KRT5 RP11-561N12.1 VDAC1P3 RP11-361M4.1 RP1-144F13.4 RP11-12M9.4 CH17-125A10.1 CKM POF1B FUT9 SDR9C7 RP11-290L7.5 GAPDHP41 RP11-274J2.1 CHCHD3P1 FDPSP1 OTOP3 UNC79 POTEF GSDMA
SOX14 SPAG6 KRT8P48 MYH2 TARDBPP2 RCC2P4 RP11-758G22.1 GAPDHP44 WIF1 TRIM29 RP11-215G15.4 ARL4AP1 FNDC9 RP4-654C18.1 ZEB2P1 RPS7P11 PRR13P4 RP11-293D9.2 KRT89P CTD-2544L4.1 RP11-467N20.7 RP11-35N6.6 AP000593.5 SOX2 WBP11P1
FABP3P2 DPP3P2 CTB-23I7.2 RP5-1198O20.5 RP3-352A20.1 TAF1L NPM1P37 RP11-109P14.2 TMPRSS13 KCNMB2 HSPE1P6 ACTN3 AMPD1 SERPINB10 COX11P1 RP5-961K14.2 SPATA2P1 GAS2L1P2 CYCSP1 RPL31P35 RP11-411B10.5 RD3 AP000619.6 LPO RPS4XP20
RP13-313G19.2 BUB1B-PAK6 GLRA3 GABRA4 GAPDHP65 RP6-99M1.1 SDHDP2 CYP2E1 ALDOAP1 DRC7 PPP1R12BP1 PES1P2 NMD3P1 ASB10 CTXN3 NDUFB9P2 HSPD1P1 VDAC1P2 GAPDHP63 TGM3 THUMPD3P1 RPL15P1 GK2 SLITRK3 RP11-516A11.1
DNAJC19P9 SSX7 ZSWIM5P3 RP11-267D19.2 MTND3P19 RP1-101G11.2 KRT16 RP5-1053E7.3 PPIAP11 RAD17P1 ZFYVE9P2 PRMT1P1 ATP6V0A4 MTCO1P24 CYCSP38 ZNF90 CTAGE12P RP11-672L10.5 MTND5P13 ALDOAP2 BMI1P1 IGBP1P3 SPATA31D2P RP11-524L6.2 AC011242.5
GAPDHP51 COPS5P1 RP11-12P19.2 AC005014.5 MTND5P3 ATP1A4 RP11-814E24.1 RP3-507I15.1 DNAJB1P1 RP1-261D10.1 RAB1C RP11-92K2.2 IGFBP1 API5P1 ZNF804B RP3-426I6.2 PVALB OR7E163P TNRC18P2 RAD23BP2 GRAMD2A PCGF7P GOT2P3 RP11-30K9.7 AC073072.6
UBE2D3P2 RP1-232L22__A.1 QRSL1P1 KRT18P33 CFAP43 KRT8P20 COL17A1 VEZF1P1 RPL23AP48 CTB-52I2.4 RP11-44N17.1 GAPDHP37 TARDBPP1 EEF1A1P24 C9orf152 IGBP1P5 RP11-153I24.5 UBE2NL AC016772.4 C1DP2 MTND5P10 GMFBP1 OR7E162P VDAC1P11 COX6CP16
